box H/ACA snoRNP assembly
Aspergillus nidulans FGSC A4, Gene Ontology annotations

The aggregation, arrangement and bonding together of proteins and a box H/ACA snoRNA to form a box H/ACA small nucleolar ribonucleoprotein (snoRNP) complex.

Identifier: GO:0000493
Synonyms: box H/ACA small nucleolar ribonucleoprotein complex assembly
Parent terms: is a small nucleolar ribonucleoprotein complex assembly
Aspect: biological process
Evidence codes: IBA biological aspect of ancestor; IEA electronic annotation

Genes annotated directly (1):
- ANIA_00728 (RNA-binding snoRNP assembly protein NAF1): involved in, IBA; IEA
